Organism: Danio rerio
Source: FishEnrichr library GO Biological Process GeneRIF Predicted zscore
Set type: genes predicted for the term from their co-expression with genes already linked to it

Genes (79):
panx1a, kif17, dnaaf4, mttp, csad, ephb4b, cnpy1, slc16a7, tbx2b, wee1, kitlga, akt2, elovl2, cep72, sdc2, slc2a10, eepd1, gspt1l, slc4a2a, rab11a, apoba, tfa, ajuba, rock2a, slc16a1b,
gata6, slco1d1, dmrt1, krt8, cat, dlc, erbb2, igf1, igfbp2a, hsd17b4, drc4, foxa2, ruvbl2, ehd1b, esr2b, fn1b, aldh1l1, gsdf, gpc4, daw1, cemip2, leg1.1, mthfd1b, prpf8, nusap1,
foxa3, fzd2, tp53bp2a, agt, wls, leg1.2, pgrmc1, hnf1ba, inppl1a, pes1, lbx2, cdkl1, tfr2, ybx1, shbg, ctnna1, plxnb2a.1, cfap53, sycp1, myo1b, met, foxj1a, gpx4a, cxadr, amotl2a,
f10, slc5a12, ttll3, cxcl12a

Set: pronephric duct development (GO:0039022)
